Set: FOSL2
Species: Homo sapiens
Database: Harmonizome dataset JASPAR Predicted Human Transcription Factor Targets 2025
Description: FOS-like antigen 2. The Fos gene family consists of 4 members: FOS, FOSB, FOSL1, and FOSL2. These genes encode leucine zipper proteins that can dimerize with proteins of the JUN family, thereby forming the transcription factor complex AP-1. As such, the FOS proteins have been implicated as regulators of cell proliferation, differentiation, and transformation. [provided by RefSeq, Jul 2014] (NCBI Entrez Gene Database, 2355)
Link: https://ncbi.nlm.nih.gov/gene/2355
Set type: transcription factor
Association: target gene-transcription factor associations predicted using known transcription factor binding site motifs
Measurement: association by computational motif search

Genes (2277):
H4C15, ZKSCAN3, FAM25G, IFNK, THOC3, CYP4F11, NLRP4, CD163L1, SFTPA2, OR52B2, NTNG2, IL9R, CENPS-CORT, ANKFN1, TTR, CDH15, P2RY8, SLC25A21, GABPB2, SPEM3, ODAPH, TRAPPC8, SGK3, RELA, RIMBP2,
MLPH, MICALL1, CFAP73, CNOT6, SELENOP, SPDYE18, PCDHGC5, LILRA6, ZNF479, ITM2C, H2AC11, NANOS3, IQCF1, NPM1, CRLF2, FXYD2, GLIS3, CD22, ZNF185, POTEF, MYOCOS, DHX34, ASMT, MAGEL2, CDCA4,
CYP3A7-CYP3A51P, SMARCAL1, PRAMEF26, CCL20, LY6K, TFEC, SDF2L1, NAPSA, OSBPL10, GLT6D1, BTBD16, MOGAT1, DDX18, ACRV1, CD68, RNF141, APOC3, SLC6A18, BPIFA1, SPDYE8, LCE2D, OR4D9, PMPCB, AZIN2, AKR1C1,
BBS2, CCDC183, ATF6B, LCE2B, LGALS3, LCE2C, KRTAP10-3, RFPL1, PRNP, CXXC1, MPZ, LACTBL1, GOLGA8K, CT45A8, CFAP46, ZNF562, SOCS4, CDC42SE1, LGALS7B, LPXN, PRR20E, PTMS, GTF2IRD1, TAGLN2, CACNA1D,
CDC73, CRIPTO3, OTULIN-DT, GPR87, TBC1D26, POLR1B, GZMB, LORICRIN, GPHRA, IL36G, CAPN2, CLN8, KCTD18, ANGEL1, DAW1, KRTAP21-3, MUC22, VPS72, FAM236C, MAP1LC3A, KRTAP5-4, ERMP1, GABRR3, OR2B11, GSG1,
CSF1, CLCF1, KRTAP5-7, SPATA12, MX2, KRTAP2-2, ABCA12, RNASE1, MS4A5, GPNMB, FRMPD2, LILRB4, SIGLEC7, DKK4, ZNF614, IKBKE, TMEM219, LGALS12, IFI30, CYB5R2, MRPL37, LMTK2, GIMAP6, NDUFA2, SRP72,
IFNL3, APOBEC2, VASP, ADAMTS12, PTPMT1, TRIM6-TRIM34, CDH19, SNRPA, MAPRE1, RNASE7, PDE8B, DENR, TMEM260, GTF2E2, LRRC10, MPG, PGAP1, BRIP1, ZNRF2, TMEM102, GPD2, H3C7, ANKDD1B, CCL5, PLAAT1,
MRPL41, HPX, LYST, OR2T6, OPN1MW3, ZNF705A, CARHSP1, ZNF660, RNASEH2A, NEU2, ANKRD20A1, OR51E2, OR51C1, KRTAP12-2, CST4, EMP1, SLAMF9, MSANTD4, ZNF138, EVI2B, SPNS1, RTN4, GARIN1B, SYNE2, CCL15,
IBSP, H2BC4, NAT8, CLDN2, DPH2, PTH1R, GNA12, CD200R1, LGALS9C, CHID1, CCDC187, RASSF6, TIMP1, HLA-DOB, ZBTB16, KCNJ9, TELO2, ABCA13, INPP5B, ARMCX1, FAM110A, UGT1A7, ZNF486, CRYAB, NPPC,
SERPINA9, OR10A6, LMNB2, GMCL1, APOL5, TNNI3, ZNF627, ELOF1, KLK10, FPGT-TNNI3K, PHGDH, FZR1, FBXO8, PCDHA6, TNFSF13B, GZF1, F12, ZFAND3, OR9I1, S100A2, PZP, HSPB7, KRTAP6-1, CRNN, SLAMF8,
ATP13A3, CTR9, COLEC12, ECSIT, FAM181A, TAC4, DEFB125, CIMIP2A, UQCRHL, MYO1B, ZNF679, KRTAP9-1, PLPP5, SGCA, CT45A10, WBP2, GOLGA8R, GOLGA8O, ZFP91, OR4F17, CSF1R, RNF212B, SLC9A8, ATAD1, ETS2,
HTATIP2, SSU72L3, RAB36, NOC3L, MYZAP, ITGB1, GNPDA1, STRA6, SLU7, SYNPO2L, EXOG, PXDNL, IL31RA, PRAMEF4, GRAMD4, CREB3L4, TRPV3, GDF15, ZNF280A, TMIGD3, PRAMEF6, REELD1, TPRX2, SLC38A8, MDFI,
TGFBR2, CPA6, PRAMEF11, THOC6, RND3, AMPD3, GCLC, PIGU, HSD17B3, NXPE2, SLC36A2, KRTAP5-2, DCSTAMP, CNN1, TNS4, TUBB3, NOL10, PLEKHM2, MSANTD3, TINF2, OR9A4, CREB3L3, CAV2, ZNG1F, NOL6,
FGF13, SIGLEC11, SPRR2D, AMZ1, RPAP3, KRTAP9-8, KRTAP9-4, SFTPB, TNFSF11, SPANXA2, MFAP2, SLCO2B1, CTSB, NLRP2, SIGLEC10, VIT, MT2A, CFAP141, DUSP22, YOD1, PBX1, HAUS4, MUL1, SPINK6, DISP1,
NEIL1, SPRR1B, LENG8, CHURC1-FNTB, CNDP2, OR5AR1, PARP14, LCNL1, UVSSA, LBP, IL1A, FUT5, DCTN6, YIPF1, SNX20, TMEM156, PRG2, OTOL1, TBC1D3G, PCDH17, STRADB, ZNF485, PPP6R3, MAN2B1, WDR83,
MAPRE2, MMP7, RNF148, TNFSF14, PTPN20, CLEC7A, IL2RB, SLC22A14, DDHD2, MBL2, COX19, OR8K1, TOM1L1, PSORS1C1, KRTAP9-3, INHBE, PCDHGA2, C1D, TNIP1, ARID1B, CLDN18, CCDC116, ACD, GFM2, NIPSNAP2,
CTAGE8, TINAG, ESRP2, NQO2, CLIC2, AMOTL1, PRAMEF10, CASP14, ANKRD42-DT, TEKT5, TRIM5, OR56A3, DUT-AS1, XAGE1A, ZNF613, TCTN1, INSRR, SLC25A23, PGA3, KIF3B, OR6K6, IGFLR1, IGFL1, GSTO2, ZBTB3,
CAPN8, RDH13, TRIM54, TMEM265, SPANXD, SPATA31D4, SPATA31D3, AQP3, AKAP4, MLLT11, CLCA2, PCNX4, NFKBIL1, CORO7-PAM16, CLK4, ARIH1, F2RL2, MAGEB18, CAPN7, KLKB1, AADACL3, RNF223, N4BP3, CCRL2, WDR18,
SLC45A2, DCAF10, ATAD5, BECN1, TMEM106C, YJU2B, OR2H1, OR11A1, MPP2, NIPAL4, UGT2B4, RELT, HTR3E, KRTAP4-8, BTBD19, LYPD1, C5AR2, UBA52, SPRR1A, HPCA, EIF2AK4, PLGRKT, MT1HL1, ZBTB42, KIF21A,
RNF17, CIITA, ATF7IP2, FXYD1, DNAH1, KRTAP12-1, BCR, CIBAR1, ADCK1, IFNA6, TMEM247, CD180, GCNT3, EDDM3B, CPLX2, RHOBTB3, UGT1A3, GJD3, OR2T5, ZNF443, TIE1, GSTA3, CTSH, POU5F1B, USP17L22,
USP17L20, NAE1, MRPL13, TSLIG3A, OR9H1, SPAG11B, HSPB9, C5AR1, CRISP2, OR1D2, KIR2DS4, TAS2R10, PGAP3, ZNF548, COL10A1, NUDT19, OSBPL2, ATP6V0A1, MYL10, ETDC, AK2, ZNF83, SUV39H1, ASCC1, PCDHA9,
NECTIN2, SLC20A2, LAX1, CNKSR2, TFAP2B, USP17L30, USP17L28, USP17L23, USP17L5, USP17L29, USP17L26, USP17L27, USP17L24, USP17L25, USP17L17, USP17L15, USP17L13, USP17L11, USP17L18, SPATA17, NME2, SH3D19, ODF1, SPMIP11, SLC6A17,
SNIP1, SCGB1D2, PROC, ALPK3, P4HA3, PMP2, SAMD4B, SBK3, KRTAP10-7, SPATA31A5, GNG7, AIMP1, UBAP1L, EFCAB8, COBLL1, ARRB2, GUCA1B, RPL39L, CGB7, IL23A, SLC25A17, SPACA5B, ALOXE3, CAPZA2, EBNA1BP2,
PIGO, GNAI3, DEFB131A, ARK2N, FANCG, TRAPPC3L, STAM, TRAF1, LETM2, TMEM169, ATP10B, CEACAM16, LRTM1, SPX, MINPP1, PLA2G2E, KCNJ6, ZNF419, CEP44, CALHM6, CST2, CD7, NCR3, ZNF770, DNPEP,
BTNL9, FKBP15, SLC31A1, NPIPB9, ORC3, USP17L10, ATP23, FNDC3B, GSDMC, IL10, DAPP1, ARSF, PRAMEF9, ZNF92, CFAP77, ST6GALNAC1, EIF5AL1, TGFBR1, ZNF93, SLC20A1, PRAMEF8, LRRIQ3, FPGT, ZNF160, FCRL1,
COPG1, EFCAB13, C1QTNF1, RYK, MMP9, TNFSF15, ITM2B, IL33R, IL18R1, TMPRSS9, TAS2R4, TCF7, OR10H2, SAXO3, MLST8, PODN, FMC1-LUC7L2, STON1-GTF2A1L, ZSCAN21, MT1B, COA4, KCTD16, CD79A, COL13A1, OR12D3,
HLA-E, SMARCA2, UBXN4, OR2M7, NFKB2, FFAR1, IL34, NCOA3, SCGB1C2, C1QTNF9, DCBLD1, ARHGAP19, SERPING1, SLC44A5, APCS, GCLM, DNAJB6, LRP5, ZNF429, PGA4, PGA5, OR5P2, ACTBL2, PLAAT4, CEP135,
RPS10-NUDT3, SPINT4, IMMT, USP17L21, USP17L19, USP17L12, TBC1D32, ZNF41, VSIG1, BEST4, CTCF, VXN, CDX2, OR51F2, OR11H7, PTPN6, P2RY6, ICAM1, EPPIN, KDM4E, STOML1, PML, SPTLC3, TMEM214, CNEP1R1,
HLA-DMB, TNFSF9, CASP4, SP7, LIPN, GLRA3, LINC02268, AP2B1, DENND6A, PLAC8L1, GJB3, CACNG5, MAPK13, ZNF574, LNX1, TRIM49C, CD300E, KRTAP10-5, IKBKB, OR11H1, GUCY1A1, GRAPL, SLC25A6, BBX, PSKH2,
OPN3, BZW2, KIR2DL4, RAP2C, MRLN, ASB6, OR14L1, ADAM12, ERCC6L2, GBP7, FABP3, BLVRA, IL33, TNFSF8, GZMA, BNIP3L, HSPA14, MSANTD7, CRHBP, OR11H6, TMEM86B, LRRC69, PLCB4, CMTM8, PINLYP,
CT45A7, SYT9, TRIM31, SPDYE1, ITPKC, MBLAC1, CCDC198, INF2, ARAP3, TUBA4B, CLU, SERPINA6, CLDND1, SLFNL1, ARL14EPL, DST, SEC14L1, RNF182, CXCL17, ZXDB, VN1R2, NUF2, UBC, GJA1, PGK2,
PADI4, CCDC70, RIMS1, DGKB, DYNLT4, PFN1, CCDC121, NLRP1, OR8G3, TTC21B, MTMR2, ATG9B, ASAH2, PFN2, OTUB2, MRPS16, ERICH5, NAA15, MMP12, CPNE8, RNF225, PMCH, CXCR5, L3MBTL3, KRTAP10-2,
SBSN, MAP1LC3C, FLNC, SRRM5, KCNV1, LPAR2, SPRR3, SPTA1, TRMU, USP26, CRY1, TUBGCP5, SSU72L5, KPRP, OR14A2, PTTG1, CCDC160, PLEKHF2, NAA16, OR2C3, IL13RA2, SCGB2A2, ATP7A, PGK1, AURKAIP1,
NAB1, GUCA1C, CIROP, TRAF3IP2, BZW1, COL26A1, ARRDC4, VGF, HBD, TM4SF19, CD84, GIMAP4, ARAP2, CHMP4B, SGCD, MMACHC, SLC67A1, RAB3IP, PARP4, CPM, PSMD9, ARSH, SYTL1, SERPINE1, PIR,
MOGAT3, SEC62, KRTAP2-3, NTRK1, NOP9, PPDPFL, NRXN1, TTPAL, IL32, TRIM43B, ACOT9, ATAD3B, GAL3ST3, EYA1, SLC22A7, TAF3, BBC3, STH, CHI3L1, PRDM9, FANCC, LAMC2, MMP2, PRPS1L1, MSANTD3-TMEFF1,
OR52E5, YAE1, EPAS1, LCE3A, IL19, ZBTB47, XPNPEP2, LRRC2, FMR1NB, MLIP, ZNF235, DNAJB1, TBC1D17, OVCH2, FCRLB, ACSS2, ATP6V0D2, RNPEPL1, NR1I3, MUTYH, SRD5A3, CEACAM21, OR6A2, FUT2, DAPK2,
TMEM39A, BFAR, PARN, CARD16, CTNND1, BTBD18, FGB, HRCT1, SLC36A3, GPR107, MYG1, SAXO5, PRDM7, USP17L1, USP17L4, PLAU, TRIB1, SH2D1B, DEFA5, REP15, VTI1A, NLRP10, TRIM55, MED28, LIMK1,
FUBP3, YPEL5, LDHA, TLCD3B, ZSCAN5B, CCDC180, DGCR6L, DOK4, NUDT10, RLF, ADH7, MYOM3, CKS1B, WDR26, SHC1, PXYLP1, DNM3, KCNG1, TALDO1, KRTAP19-5, TXNDC9, CAMK4, TLR4, RGS2, PPP2CB,
DUSP13B, TRAPPC5, SHISAL1, CC2D1B, OR4F15, PNLIPRP3, CRYGN, BCL3, EZHIP, TMA7B, UFC1, PSMC2, SRXN1, TAC1, DNAJC15, DENND1C, ZBED2, CEP295, DNAH8, PLPP6, MTMR4, ID1, RSPH3, NIP7, OR3A1,
SPATA31F1, RPL26L1, CRACR2A, OAS3, AKAP14, EFCAB10, LONP1, LDB2, GALNT8, PLEKHG4, GABRB2, XPOT, KRTAP10-12, LBX2, CTAGE9, CTAGE1, CTAGE6, AQP10, NLRP3, ZC3H3, ZNF133, LRRC71, OR5BS1, GLO1, FCRL6,
ZFYVE26, CIMIP1, REG3G, ACTN2, OGT, GLMN, SERP1, TREH, ITIH2, KRTAP10-11, ZNF474, ZNF475, TRIP6, HMGCS2, DPY30, PLAC8, KRTAP10-4, KLK2, RPRD1A, YTHDC2, PVALB, OR2T8, MYC, PLEKHF1, ZNF226,
SMYD5, SNX13, GNRH1, MFAP5, IFI44, AZIN1, FAM185A, PCNX2, POGLUT1, SCGN, HPS5, NCOA1, LAG3, KCTD11, BTNL3, PCGF6, SMR3B, SRPK2, NLRX1, SPACA7, TMX2, PITRM1, MED19, TLR9, MRC1,
FER1L6, PRSS2, SPANXB1, AARD, OR10X1, RIPOR2, CD36, TUBB8, MIDN, SNRPB2, NKIRAS2, TRIM38, VSTM1, PP2D1, EMILIN2, GBP6, DIO2, VCY, IL36A, HLA-B, ZNF623, DAB2IP, TAB1, MID2, ATPAF2,
SP2, GPN1, LRRC74A, HSPA6, RPP14, LAP3, HTD2, ZNF620, ZNF619, NECAB3, RPSA2, MUC17, SPEM2, OR4K5, BICDL1, TRPM6, OR4B1, MTMR11, FCRL4, HHIPL2, LRRC43, OR2G3, PLXNB3, PCMT1, IQUB,
BDKRB2, JADE1, RCE1, ZNF891, ZNF10, CSNK1G3, PDCD1LG2, ENTHD1, VASN, SCYGR6, SLC25A26, FAM236A, NPS, MAGEB6, PHF14, COLEC10, MED9, KLC3, MPDU1, FAM227A, CBY1, AKR1C2, TMPRSS11E, NAV2, URM1,
PRAMEF7, LYPD6B, CEBPB, MFF, OPA3, SOD3, AGXT2, NXF1, CHRNA6, RRAGC, OR2M5, PRSS55, DCAF4L2, DLGAP3, MARCHF2, IFT88, SLC15A1, ZBBX, RYR1, RNF112, TDRD3, INO80B, SLC25A39, TAFA5, SEPHS2,
SCIMP, DEFB107A, ASCL4, CFHR5, SIRPA, C1GALT1C1L, CAVIN3, PABIR3, PLOD1, CFAP90, GPD1L, CUTC, TP53AIP1, PEX11G, TCEAL7, PBDC1, GMPR, OR4C6, RNASE9, KLHL12, COMMD4, ZAP70, TNFAIP6, ELF5, CRISPLD1,
NUP43, RPL14, OR51B6, MAGIX, FYCO1, OR4N4, OR4N4C, LDHAL6B, DUSP28, SLC51B, LRRC53, PPP1R16B, PSMB11, OR10AC1, RNF224, POLR1H, TES, PI15, M1AP, WASH8P, BAZ2A, PKHD1, PDIK1L, PLAUR, SPATC1,
MPIG6B, CNDP1, SAMD9L, PIP5KL1, AHSP, STT3A, SLC35G6, PIK3CA, CCNC, CYSRT1, ZC3HAV1, FKBP2, ATCAY, SUPT20HL1, IL15, DPEP2, MGAT5B, CLIC3, OR10R2, SF3B1, LYPLA2, LIPH, UTP11, CIAO2A, CGNL1,
CTSW, NANOS1, CFAP65, BABAM2, LHFPL5, IZUMO1R, MYADML2, CDK9, AFF1, CDHR4, GALP, CLVS1, PIK3CG, NUDT4B, PADI1, SPACA4, GRHL1, BTN3A3, BCOR, FCRLA, SLC7A4, AMPD2, TMEM39B, TRPV1, APPL2,
NBPF10, WDR90, IL6R, EMC4, OSTC, ZNF529, ADRM1, SLF2, CENATAC, SERPINA2, OR56B1, LPP, RAB26, PHF20L1, A4GNT, UBE2NL, GPR142, DOT1L, TARM1, IL17F, OSBPL7, LGSN, PTPN18, NSA2, ZNF382,
SLC26A6, ZNF774, RNF11, DMPK, PAFAH1B1, CPA4, COL1A2, HTR3A, LY6L, FMO5, USP17L2, USP17L7, CDC42EP2, EQTN, FZD9, SEC24A, SCYGR1, DHX58, PCED1B, ETV5, GIPR, CBFA2T3, OR1J1, RPL23, PCDHGA7,
TFF2, ZNF511, THUMPD3, SRGAP2, PCNA, TAC3, IFNA13, PTGDR, TPBG, GDI2, MPP4, LSM14A, PRKAB2, SPATA31H1, KRTAP9-2, RMND5B, SKIC8, IFNL2, PRDX2, ZNF491, THSD8, NOLC1, TRIM75, SLC35F2, RAB39A,
IQGAP1, KBTBD12, SLC29A1, SLC22A11, RPUSD4, SIRAL1, IL3, ITGAX, ZNF727, CSRNP3, CCL23, PPFIBP2, YTHDF3, ZNF783, MCAT, NDEL1, IHO1, TACC2, INHA, TMEM234, WBP2NL, TCEAL6, EIF3G, LY96, ZNF547,
CCDC134, TTC12, AKR1B15, SMOX, ZNF492, CFLAR, NSRP1, SNAPC5, GRAMD1C, UGT3A1, HLA-A, TRIM43, AP5S1, NEU4, GCC1, PRAMEF15, PNKD, RHOBTB2, EPHB3, INSIG1, CDK16, ZG16, LGMN, ARL14, STMN3,
FABP9, RHOD, KRTAP3-1, FUCA2, TGM7, MYH6, AGR2, AWAT2, TAF11L11, ZNF589, NAMPT, CYBC1, TF, BET1, NCAN, FASLG, LRIF1, ZNF674, ALDH3A2, MYOM2, RPUSD2, HTR2C, SNAP25, DOHH, RPS6KL1,
ZNF212, XKR8, FUT3, SCYGR10, SERINC3, RTN3, TECPR2, ECM1, ATP6V1G3, LRRC1, NAP1L2, SCGB1D1, NLRC4, SEMA4C, GLDN, AMY2A, DEFB129, PAGE1, CANT1, EGFL6, ZSCAN9, METTL3, TPTE2, COL15A1, CGN,
TPBGL, NOX5, SLC25A41, FCGR1A, ADGB, FABP5, OCEL1, SRFBP1, ACTG2, OR5C1, SIGLEC9, CDC42SE2, UBASH3A, CLIC4, APOH, FSHB, SERPINB1, SLC25A44, EDA2R, ATG16L2, TULP2, EID2B, TPSB2, TRAPPC11, ATF5,
CFAP44, SLITRK5, KRT72, FHIP1A, DIDO1, SLPI, GSTM4, HLA-G, TTC24, RUSC2, GDNF, ST3GAL4, GMFG, RPS6KA1, GHSR, PPP3CC, P2RX7, SLC27A1, APOBR, IMPACT, STK4, KRT35, CRYBA2, GPR35, KRTAP20-1,
COX7B2, SNCA, SPATA6, ANAPC16, CCDC12, LBR, RASL10A, S100A7, PRX, METAP2, OR7G2, SOAT1, EIF4B, CTRL, ANAPC2, SMIM44, GRIA4, ARHGEF9, SPATA31A7, SPATA31A6, AP3S2, TMEM67, ZNF324B, TLDC2, FERMT1,
FAM107B, TBC1D21, ZNF84, OR12D1, OR8D4, IL20, TTLL10, TOB1, EIF1AY, OR8B2, POLR2G, PIKFYVE, PLCG2, RUNX2, CCDC141, GALNT15, TRIM63, FCAMR, ABCC2, N4BP2L1, ZNF792, ERCC1, MMRN2, CYP3A4, STAMBPL1,
NMRK2, SPATA31D1, OR7G1, GPR4, KIR3DL1, SPDYE16, PSAPL1, RNF31, EPB41L4A, MDH1B, FASTKD2, PDPR, OR1K1, ATP10A, DEFB131B, OR2T10, DEGS2, VPS41, DIPK2B, FAM234B, VAMP4, DGUOK, NECTIN4, EPN2, SULT1A4,
SULT1A3, CD209, ADCYAP1, DEDD2, SPATA31A3, KIR2DS2, OR4K15, TSGA10IP, DEFB108B, SMIM24, HLA-DPA1, METTL16, COX8C, IRF5, KRT28, KCNA2, OPCML, FGFBP2, CECR2, CSF3R, UNC80, EME1, TPH1, TAS2R42, AGRP,
ZNF536, CD82, TIMELESS, LRRN4CL, CCDC191, MSS51, RCOR3, SBF2, FBF1, ABCG1, SAMD8, CEACAM1, TAF11L14, WTAP, RNLS, SDSL, ZNF362, MYO16, BPIFB2, HTN3, RASSF8, SLC35F6, CENPA, SLC48A1, P2RY10,
MMP26, MUC16, IL17RE, SSX7, OR6P1, DENND3, SNX12, CSDC2, RPL22L1, TGFB2, NCR1, APOL6, HCLS1, ZNF69, CD80, NDUFB4, CFB, TBC1D22A, OBP2A, GK5, TIMP4, TMPRSS4, HLA-DOA, EPGN, DDX27,
ASB16, ACSBG1, FABP2, PRR13, KAZALD1, CDKN3, TMEM91, FHL5, IFTAP, SIK2, RARS2, CEP295NL, MAPKAP1, VBP1, BPY2B, BPY2, CEP126, IL4, ZNF253, PF4, GADD45GIP1, CEMIP2, DEFB118, SELENOV, H2AB2,
FLII, CD200, SEM1, PLB1, FICD, NRIP2, NR1I2, ZNF554, RSPO1, ZNF441, THNSL1, SLAMF7, CST5, OR6K3, ZIM3, CCM2, CLEC18B, SEC16B, DIO3, TRIM49, SMIM47, ZNF385C, SEC22B, GPR6, LYG2,
PCDHGC3, GNAO1, TBC1D3K, TBC1D3E, SAP30, OR52N4, KIAA1210, HSPB2, SMIM5, RRP15, FRMD8, ASTL, MPP3, RBAK-RBAKDN, CPQ, BLOC1S2, UVRAG, PRMT6, TRAPPC6B, FEZ2, HSPB8, DEFB105B, SMIM17, RNPEP, IFNA5,
MAPK8IP3, RPL7A, CLEC4E, MED22, RSU1, OR8D2, RGPD2, CCL2, FANCD2OS, HAP1, ZNF723, CC2D1A, NUBP2, COL14A1, RAB7A, OSBP2, MYO1E, CRYM, CYGB, PYGO2, CBX3, HNRNPA2B1, ABHD17C, DCUN1D1, CATSPER1,
TXNDC2, KLRC1, SLC35B3, IL27, TMEM220, SPDYE11, MCM7, SPDYE17, SPDYE12, EIF3C, ADPGK, RASGEF1B, ADNP2, EID3, CLEC1A, CCL21, WDFY4, IQCF6, MSR1, CCDC149, GPR149, RAP1A, SPATA19, ALKBH7, NXF2,
TGFBR3, ZNF678, PRSS37, ALOX12B, NEU3, DEPDC1, NKAPD1, CPA5, COPS2, SCART1, DSCAML1, TRPM5, HYLS1, CHRNA3, PAPPA, KRABD1, ZNF197, SSTR2, OR8K5, SLC14A1, LDB3, SUSD6, LPA, PSORS1C2, CCL14,
PPP5C, PPP2R2B, DYRK1A, PCP2, DNAI2, S1PR4, GDPD2, DDX43, PPP1R10, ZNF395, DPYSL5, EXOC5, PSENEN, PCDHB7, MYSM1, DNAJC25, DNAJC25-GNG10, NAF1, SLC38A7, TET3, SAAL1, FER, RINL, LOXL2, RRAS,
AP2A2, SHROOM3, PDE6H, DTX1, TCOF1, SLFN14, CMPK2, SLC41A3, MS4A15, BMS1, FBXO28, TMEM186, CDC42EP3, HELT, SMYD4, SAP30BP, HOXC10, ZNF311, ZNF70, TMEM273, SLMAP, SLC10A3, PNPLA4, IL9, UNC93A,
PHF6, IFIT3, ALG2, SEC61B, VEPH1, OR52A5, HEATR6, ULBP3, VCP, SLC37A2, RIPK3, IFNA10, SLC25A16, TAF9, AK6, PRSS36, TRPM1, PLAAT2, GNG5B, FBXO38, TSPY10, ODAM, SH3RF2, PRAMEF33, ERVFRD-1,
GPR15LG, CARS2, PRAMEF1, PRAMEF2, DGKZ, PPP1CA, SNX27, ADD3, TMEM238L, NR3C1, TEX50, GTF2I, SOX30, CXCL10, DMD, KCNF1, POLR2L, IFIT5, ZWINT, PLA2G4E, ITGB3, MICB, DPEP2NB, LY9, PATJ,
SERPINB8, EGR2, TTK, NPPA, CYSLTR2, MANBAL, HTRA1, EIPR1, B3GNT4, EPX, PAIP2, FAM3C, L3MBTL2, WNT1, PROCR, OR10G8, FMO1, SYNC, XYLB, HECA, KLHDC8B, SUMO2, EVPL, IL22RA2, CMTM2,
APOBEC3H, SPEF1, DENND4C, DEFB104B, OXCT1, CHRFAM7A, PLGLB1, TCEAL5, SLC22A10, SYMPK, UBL4A, UNC13D, RPS10, CCDC88B, CAPN1, VWCE, TAF13, RNF139, ATP6V1B1, GP6, PRELID1, RAB24, CEACAM5, OR52E1, MRPS23,
EFCAB11, TDP1, CD300LG, NR4A1, PRTN3, NDUFS6, SIAH3, SLC35B4, LILRB2, OR10P1, TRIB3, OR2G2, LRRC10B, DKK2, TGIF1, BCAS1, MKKS, CHADL, PDP2, ARMCX5-GPRASP2, GPHN, HUNK, KLHL40, CD93, USP25,
GPR141, EVA1A, HERC6, GABRA2, PIAS4, LILRA5, LMOD3, BDNF, SYCE2, HSFX2, LIN28B, SCARB2, EIF2S1, PPFIBP1, LUZP1, SEC61G, SELENOS, URI1, DRAP1, BNIPL, MXD1, ARF5, IFRD1, PHEX, PARP8,
LOC112694756, APP, TRPM2, MAST2, DPH3, OXNAD1, PMM2, NR5A1, MTA1, DUSP12, PSPN, AP1B1, PRP4K, NOP53, GCNT1, ATP1B4, ZBTB34, S100Z, DEFB103A, SKA1, SNN, BMP10, VSTM2B, ALDH4A1, DPEP3,
PI4K2A, OR52L1, OSBPL6, AIFM1, TRPV6, ARSL, OR4C12, KPNA6, TRPC1, AGTRAP, SERTM1, RASL11A, MYH16, TGM2, ZNF823, ICOS, FOXK1, GTF2H5, SERAC1, ELK4, NEDD9, TRIM26, ADAMTS10, TDRD15, TDRD1,
CNPPD1, UBE2U, MCTP2, TTF2, NTS, BCL2L2, LZTS1, PLA1A, ADAM29, PSMA2, PPAN-P2RY11, CHCT1, LCE1D, AHCYL1, RFPL3, LIPJ, OR8J3, NDRG4, IL20RB, ZNF273, MTMR3, NDRG2, GDAP1L1, STK32A, MOG,
USP45, CD38, SAR1B, SPMIP2, LYRM2, THAP6, DSPP, HNF1B, ITPR3, GSDMB, ZNF461, PRAM1, TADA2B, PCMTD2, VPS25, DHRS2, PRMT9, AP2S1, SLC28A1, STAG2, LRRC70, GYG2, OR2B6, DOK2, ANKHD1-EIF4EBP3,
MASP1, HSPA2, SELPLG, F7, PDCL, FSD1, SPATA31A1, GP1BB, DEUP1, CFAP91, PRRT1B, CR2, DHX15, PPFIA1, TYK2, SMCP, PPM1A, LHFPL1, PAIP2B, DUSP21, CD6, DCAF8L2, LIPM, ZNF780A, SLC2A3,
MAGEB6B, ZNF416, OR5T1, ZIK1, GNE, SSBP1, ARHGEF19, OR8U1, GOLGA8A, COPS5, DNTTIP2, GM2A, OR8B8, UTS2B, GPHA2, PSMD6, SCGB1D4, CSF2, TAF11L2, CHRNA9, STK40, ARHGEF6, RGS21, OR4L1, MED12,
IAH1, FAM228B, SF3B6, TFAM, FOLR2, ULK4, EIF2S2, DEFB103B, MAGEB17, IMPG1, RAB28, RPL17-C18orf32, DDOST, SLC35A5, CACNA1H, IFNA7, KRTAP5-11, KHDC1L, OR11H12, FLT3LG, BPIFA3, AGGF1, ABCC11, ACTA2, REC114,
PAX4, TMEM119, AK8, CBLL2, PDGFD, FAM90A10, FAM90A19, TAS2R16, KAT2A, OCRL, OR4D1, MICU3, PTPN2, LCN10, UGT2B7, ZNF830, TAMALIN, SPMAP2, POLR3K, SNRNP25, GOLGA8G, OR10G4, ATP2B4, CD160, NXF3,
PI3, TMEM101, SETD4, OR5K4, TARP, SIRT7, TRIM49B, SEC11A, INKA2, NODAL, GOLT1A, TMEM233, SEPTIN9, C1QTNF2, SLA2, ACO1, SEMA3E, CMTM5, VMA21, PTGFRN, TFAP2A, LSMEM1, WSB1, GNRH2, BCL2L1,
HNRNPA1L3, TAS2R1, SKAP2, NDUFAF3, ALDH1L1, TMEM97, PLA2G2A, SEPTIN2, IGFALS, STRIP1, PPP1R12A, MYL4, BCL2A1, RUFY4, WFDC6, NPRL3, DAG1, GOLGA6A, GEMIN7, ABHD1, TINCR, HOXC8, NEK2, GFI1B, PRH2,
NT5DC4, MRGPRX1, DNAJC5, ITIH6, TXNL4A, DNAJC6, RAB42, TGM3, LYZL1, SH2D3C, TMEM53, ARMH1, ZSCAN29, BLOC1S3, HOPX, DDX56, ASIC1, TRHR, GUCA2B, MRPL53, KRT1, FANCM, CLEC12A, TACC1, RPS3A,
MAGEC2, MYLK3, SDR42E2, PPIG, MMP27, GNB3, ZNF664, IFI27L2, MEIS1, SEC14L3, VDAC3, KRTAP26-1, RNF135, SPATA25, RNF114, RAD17, OR6T1, ATN1, MS4A13, RNF7, SPDYE2, SPDYE2B, MAFG, POGLUT3, SYP,
VWA5A, PDLIM7
